Human immunodeficiency virus type 2 (ISOLATE ROD): curated Gene Ontology annotations
Source: UniProt-GOA
Evidence codes: EXP inferred from experiment; IPI physical interaction; ISS sequence or structural similarity

protein binding (molecular function, GO:0005515)
- gag (Gag polyprotein): enables, IPI with UniProtKB:Q13523 PMID:15452250

host cell nucleus (cellular component, GO:0042025)
- vpx (Protein Vpx): located in, EXP PMID:12832198

host cell plasma membrane (cellular component, GO:0020002)
- gag: located in, ISS

virion membrane (cellular component, GO:0055036)
- gag: located in, ISS
